# otospondylomegaepiphyseal dysplasia, autosomal dominant

Organism: Caenorhabditis elegans
Source: Alliance of Genome Resources disease annotations
Evidence codes: IEA electronic annotation

An osteochondrodysplasia that is characterized by by autosomal dominant inheritance of mutations in the COL11A2 gene.

Associated genes (1):
- col-121 (Nematode cuticle collagen N-terminal domain-containing protein): implicated via orthology, IEA based on COL11A2 (Hsa)

Identifier: DOID:0080677
Synonyms: heterozygous OSMED; heterozygous otospondylomegaepiphyseal dysplasia; OSMEDA; Pierre Robin syndrome with fetal chondrodysplasia; Stickler syndrome nonocular type; Stickler syndrome, type 3
Parent terms: is a autosomal dominant disease; is a Stickler syndrome; is a Weissenbacher-Zweymuller syndrome
